Organism: Homo sapiens
Source: Harmonizome dataset CTD Gene-Chemical Interactions
Set type: chemical
Association: gene-chemical associations by manual literature curation
Measurement: association by literature curation

Genes (12):
KCNH2, CYP3A5, CASP3, CYP1A2, HTR2A, CASP7, GAD1, AVP, PRKCB, CYP3A4, SCN5A, ABCB11

Set: Fluvoxamine
A 5-methoxyvalerophenone O-(2-aminoethyl)oxime that has formula C15H21F3N2O2. (Chemical Entities of Biological Interest Ontology, CHEBI_5138)
Link: http://ctdbase.org/detail.go?type=chem&acc=D016666
